GO term: beta-galactosidase activity
Species: Gallus gallus
Database: Gene Ontology annotations
Description: Catalysis of the hydrolysis of terminal, non-reducing beta-D-galactose residues in beta-D-galactosides.
Identifier: GO:0004565
Parent terms: is a galactosidase activity
Aspect: molecular function
Evidence codes: IBA biological aspect of ancestor; IEA electronic annotation

Genes annotated directly (3):
- GLB1L (galactosidase beta 1 like): enables, IEA; IBA
- GLB1 (galactosidase beta 1): enables, IEA; IBA
- GLB1L2 (galactosidase beta 1 like 2): enables, IEA
